Choroid hemorrhage
Homo sapiens, Human Phenotype Ontology gene annotations

Hemorrhage from the vessels of the choroid.

Identifier: HP:0011887
Synonyms: Choroid haemorrhage; Choroidal haemorrhage; Choroidal hemorrhage
Parent terms: is a Hemorrhage of the eye

Genes with this phenotype in their diseases (1):
- RANBP2 (RAN binding protein 2): Familial acute necrotizing encephalopathy (ORPHA:88619, frequent)
